Organism: Homo sapiens
Source: Harmonizome dataset Pathway Commons Protein-Protein Interactions
Set type: interacting protein
Association: protein-protein associations from low-throughput or high-throughput protein-protein interaction data
Measurement: association by data aggregation

Genes (242):
AARS1, ABAT, ABCF1, ACAA1, ACAD9, ACLY, ACO2, ACTB, ACTC1, ACTN1, ACTN4, AHNAK, ALDOA, ALDOC, ANP32A, ANP32B, ANXA2, AP3D1, APEX1, ARF1, ARF6, ARHGAP1, ARPC4, ASNS, ATIC,
ATP2A2, ATP5F1B, BZW1, CAD, CAND1, CCT7, CDC73, CDK2, CDK5, CFL1, CLIC1, CLTC, CLTCL1, CNDP2, COPA, COPG1, CS, CSE1L, CTSD, CTTN, CUL3, DAGLB, DDX3X, DHX29, DHX9,
DNM1L, DSP, DTD1, DYNC1H1, ECPAS, EEF1A1, EEF1A2, EEF1G, EEF2, EIF4A1, EIF4G3, ENO1, ESYT1, ETFA, EZR, FASN, FERMT2, FIS1, FKBP1A, FLNA, FLNB, G6PD, GANAB, GAPDH, GARS1,
GOT1, GPI, GSN, GSTK1, GTF3C4, HADHA, HADHB, HDHD5, HEBP2, HNF4A, HNRNPA2B1, HNRNPK, HSP90AA1, HSP90AB1, HSP90B1, HSPA1B, HSPA5, HSPA8, HSPA9, HSPB1, HSPD1, HSPE1, HSPH1, HUWE1, HYOU1,
IDH1, IDH2, IKBKE, INPP4B, IPO7, IQGAP1, JUP, KPNB1, KRT10, KRT18, KRT19, KRT77, KRT8, KYNU, LDHA, MAGEA6, MARK2, MCM5, MDH2, MED14, MOGS, MTHFD1, MYH10, MYH9, NACA,
NEDD8, NHERF1, NIF3L1, NME1, NME2, NPEPPS, NPM1, NSDHL, NUMA1, ONECUT1, OPA1, OTUB1, OXSR1, P4HB, PABPC1, PCBP1, PCK2, PDIA3, PDIA4, PFKL, PFKP, PFN1, PGK1, PGM2, PHGDH,
PKLR, PKM, PLCB3, POMP, PPP2R2D, PRDX1, PRDX2, PRDX3, PRDX6, PRKAR2A, PRKDC, PRPF8, PRXL2A, PSMA5, PSMA7, PSMB2, PSMC1, PSMC6, PSMD2, PSMD6, PUS1, PYGB, RAB10, RAB1A, RAB7A,
RACK1, RAN, RAP2C, RPL18, RPL31, RPLP0, RPS10, RPS11, RPS14, RPS16, RPS19, RPS2, RPS24, RPS25, RPS7, RTCB, RUVBL1, SAP18, SARS1, SEC22B, SEC23A, SF3B1, SHMT2, SIN3A, SLC3A2,
SPTAN1, SSBP1, SUMO1, SYNCRIP, SYNE1, TAGLN2, TIMM44, TKT, TMED10, TMX1, TNPO2, TPI1, TPM1, TRAP1, TRIM25, TRIM28, TUBA1A, TUBA1B, TUBA1C, TUBA3C, TUBB, TUBB1, TUBB2A, TUBB3, TUBB4B,
TXN, UBC, UBE2L3, UGDH, VCL, VCP, VPS45, WDR1, XPO5, XRCC5, XRCC6, YBX1, YBX3, YWHAB, YWHAE, YWHAZ, ZNFX1

Gene list: C6orf211
acidic residue methyltransferase 1.  (NCBI Entrez Gene Database, 79624)
Link: http://www.ncbi.nlm.nih.gov/gene/79624
